methylmalonic aciduria and homocystinuria type cblD
Danio rerio, Alliance of Genome Resources disease annotations

A methylmalonic aciduria that is characterized by combined homocystinuria and methylmalonic aciduria and deficiency of MCM and MS activities.

Identifier: DOID:0050716
Synonyms: cobalamin D deficiency; MAHCD; methylmalonic acidemia and homocystinuria, CblD type; METHYLMALONIC ACIDEMIA, cblH TYPE, formerly; METHYLMALONIC ACIDEMIA WITH HOMOCYSTINURIA CBLD; METHYLMALONIC ACIDURIA, cblH TYPE, formerly
Parent terms: is a Methylmalonic Aciduria and Homocystinuria
Evidence codes: IEA electronic annotation

Associated genes (2):
- mmadhca (metabolism of cobalamin associated Da): implicated via orthology, IEA based on MMADHC (Hsa)
- mmadhcb (metabolism of cobalamin associated Db): implicated via orthology, IEA based on MMADHC (Hsa)
